# protein unfolding

Organism: Arabidopsis thaliana
Source: Gene Ontology annotations
Aspect: biological process
Evidence codes: IBA biological aspect of ancestor; IMP mutant phenotype

The process of assisting in the disassembly of non-covalent linkages in a protein or protein aggregate, often where the proteins are in a non-functional or denatured state.

Genes annotated directly (4):
- AT5G55220 (trigger factor type chaperone family protein): involved in, IBA
- HSP101 (heat shock protein 101): acts upstream of or within, IMP PMID:15659638
- PEX1 (peroxisome 1): involved in, IBA
- PEX6 (peroxin 6): involved in, IBA

Identifier: GO:0043335
Parent terms: is a cellular process
